Transcription factor: PRDM1 (PR/SET domain 1)
Species: Homo sapiens
Database: ChEA3 tissue library, prostate
Content: genes co-expressed with the factor in samples of this tissue

Co-expressed genes (300):
KLF5, MXD1, DHRS9, GSDMC, TMPRSS11A, SERPINB2, TNFAIP3, IL1RN, DAPP1, SERPINB1, HBEGF, TMPRSS11D, CD55, PLAUR, SMCO2, DENND2C, CEACAM1, RP11-314N13.10, PELI1, RNASE7, FOXQ1, CXCL17, MAP3K8, GALNT5, APOBEC3A,
MACC1, SGPP2, CLCA4, GRHL1, LYPD3, NFE2L2, EPHX3, ANXA1, SACK1B, GAPDHP49, NCCRP1, BMP2, C3orf52, LYST, EDN1, IL20, KLK10, PPP4R4, DUOXA1, KPNA7, RPS2P44, CEACAM6, MAST4, SERPINB3, KRT17P1,
GABRP, IL13RA2, CYP4F11, IFNGR2, HAS2, DUSP5, PMAIP1, VGLL1, SLC20A2, CEACAM5, ETS2, MPZL2, GAREM1, FRMD4B, CD59, ITGA2, ABI1, ITGB8, ELK3, NR1D1, MUC4, TPM4, ARHGAP21, LYLDT1, GRHL3,
PDLIM4, ZNF165, CLDN1, IL1R2, AC069513.1, SNAI2, ZSWIM6, RUNX2, RAD51AP2, ETV6, SLK, VSNL1, GPX2, ADGRF1, NFKBIA, ADGRF4, CLCF1, KRT78, SOX7, ANKRD22, FLRT3, IFNE, TMPRSS4, TANK, MYZAP,
KRT23, ELF1, SESTD1, PIM1, IL7, DUOX2, TGIF1, ZNF750, PPP1R15A, KRT17P2, TACSTD2, SLC14A1, CERS3, RESF1, MTSS1, SDCBP2, PSTPIP2, TTC9, FAM110C, DSC3, SOWAHC, INHBA, DST, ADM, OR2A3P,
GCSAM, KLF3, KLF7, RNF217, CXCL8, CLIC6, YWHAQP6, USP53, GADD45A, GPR87, SERPINB8, AKIRIN2, ARL14, ARAP2, RPL7P25, KDM7A, GJB4, TNFRSF21, BHLHE40, BACH2, CREB5, PNRC1, LGALS3, TGM5, NIPAL4,
FOXI2, TIAM1, APOL1, AMPD3, MYO5B, FAS, CPA6, MALL, IRF2, N4BP1, SNX9, NECTIN4, CXCL1, HLA-G, RASA2, NLGN4Y, ATP5MC1P6, IRAK2, HCAR3, RHCG, INPP1, IFNGR1, SMAD3, GCLM, GRAMD2B,
FBXW10B, TMEM92, LIPM, SGMS2, B3GNT5, HRH1, GPRC5A, SERTAD2, MAPK6P3, NLRP7, LIMA1, RAP2B, LURAP1L, IL36G, DTX4, RND3, SPRR3, B3GNT8, RP11-385D13.1, AC013444.1, KRTAP3-1, CAMK1G, WFDC2, OTUD4, RNF183,
KLF4, FA2H, PLAAT2, NFKB1, PLCXD2, NRG1, PKP2, CD44, ETS1, MORC3, MUC21, TM4SF1, OVOL1, ITGA6, RGS17P1, GNA15, ELF3, FGD6, PTGS2, CYLD, AKR1C1, FHL2, PLEKHG1, LIPH, CTC-287O8.1,
IER3, GCNT3, TRAF3IP2, PGLYRP3, PLIN2, TRAF1, CYP2B7P, ARPC2, TIPARP, SLC9C1, RNF39, NIPAL1, HIVEP2, ECM1, B3GNT3, CASP1P2, LRRC1, EMP1, LAYN, SACK1C, CASP1, MUC20P1, WARS1P1, DUOX1, PTPRH,
NPAS2, RGCC, RPL36AP33, CEACAM7, RP11-247I13.6, TAB2, ZSCAN12P1, SAT1, SH3RF2, SRPX2, CTD-2370N5.3, MTUS1, DSE, SGK1, GCNT4, CYB5R2, ZBTB7C, TNFAIP8, STON2, MYO1B, MMP10, GABRE, SDR42E1, FABP5P5, PLEKHA1,
PIK3IP1, CAB39, ALOX12, MET, PITPNC1, RP11-640B6.1, GPR15LG, AC005626.3, INPP4B, SYF2P2, TENT5A, BMS1P13, DUOXA2, LRRC4, TRAF3IP3, KRT13, PHLDB2, UGT1A5, NFIL3, HECA, ITSN2, IFNA22P, SERPINB5, RBMS1, MMP28
